# increased hepatocellular carcinoma incidence

Organism: Mus musculus
Source: Mouse Genome Informatics, Mammalian Phenotype annotations of single-gene genotypes

greater than the expected number of a malignant neoplasm arising from liver cells, usually in adults and caused by liver trauma due to disease or injury, occurring in a specific population in a given time period

Genes whose perturbation gives this phenotype (64):
- Abcb4 (ATP-binding cassette, sub-family B member 4): Abcb4<tm1Bor>/Abcb4<tm1Bor> PMID:7977654; Abcb4<tm1Bor>/Abcb4<tm1Bor> PMID:25478810
- Acot12 (acyl-CoA thioesterase 12): Acot12<em1Holi>/Acot12<em1Holi> PMID:37150501
- Acox1 (acyl-Coenzyme A oxidase 1, palmitoyl): Acox1<tm1Jkr>/Acox1<tm1Jkr> PMID:8798738; Acox1<lampe1>/Acox1<lampe1> PMID:21760938
- Anxa7 (annexin A7): Anxa7<tm1Pll>/Anxa7<+> PMID:14608035
- Apc (APC, WNT signaling pathway regulator): Apc<tm1Rak>/Apc<+> PMID:8090754; Apc<tm1Tno>/Apc<tm1Tno> PMID:20084116; Apc<tm1Tno>/Apc<+> PMID:20084116
- Atm (ataxia telangiectasia mutated): Atm<tm1Awb>/Atm<tm1Awb> PMID:24709420
- Atp11c (ATPase, class VI, type 11C): Atp11c<ambr>/Y PMID:21423173
- Becn1 (beclin 1, autophagy related): Becn1<tm1Blev>/Becn1<+> PMID:14638851; Becn1<tm1Htz>/Becn1<+> PMID:14657337
- Bhlha15 (basic helix-loop-helix family, member a15): Bhlha15<tm2(Kras)Skz>/Bhlha15<+> PMID:16397237
- Bhmt (betaine-homocysteine methyltransferase): Bhmt<tm1.2Zei>/Bhmt<tm1.2Zei> PMID:21878621
- Bub1 (BUB1, mitotic checkpoint serine/threonine kinase): Bub1<tm2Jvd>/Bub1<tm2Jvd> PMID:17938250
- Bub1b (BUB1B, mitotic checkpoint serine/threonine kinase): Bub1b<tm1.1Hsl>/Bub1b<+> PMID:23878276
- Cbx7 (chromobox 7): Cbx7<tm1Afus>/Cbx7<tm1Afus> PMID:22214847; Cbx7<tm1Afus>/Cbx7<+> PMID:22214847
- Ccdc80 (coiled-coil domain containing 80): Ccdc80<tm1.1Ftk>/Ccdc80<tm1.1Ftk> PMID:25053805
- Ccndbp1 (cyclin D-type binding-protein 1): Ccndbp1<tm1Riet>/Ccndbp1<tm1Riet> PMID:17256742
- Cdkn1a (cyclin dependent kinase inhibitor 1A): Cdkn1a<tm1(HBsAg)Xya>/Cdkn1a<tm1(HBsAg)Xya> PMID:14767984; Cdkn1a<tm2(HBx)Xya>/Cdkn1a<tm2(HBx)Xya> PMID:14767984; Cdkn1a<tm1(HBsAg)Xya>/Cdkn1a<+> PMID:14767984; 1 more
- Cers2 (ceramide synthase 2): Cers2<Gt(S16-4B1)Sor>/Cers2<Gt(S16-4B1)Sor> PMID:19801672
- Eaf2 (ELL associated factor 2): Eaf2<tm1Zhow>/Eaf2<tm1Zhow> PMID:17873910
- Entpd5 (ectonucleoside triphosphate diphosphohydrolase 5): Entpd5<tm1Rre>/Entpd5<tm1Rre> PMID:19176496
- Fah (fumarylacetoacetate hydrolase): Fah<tm1Mgo>/Fah<tm1Mgo> PMID:18598944; Fah<tm1Mgo>/Fah<tm1Mgo> PMID:7545495
- Fbxo4 (F-box protein 4): Fbxo4<tm1.1Jadi>/Fbxo4<+> PMID:21911473; Fbxo4<tm1.1Jadi>/Fbxo4<tm1.1Jadi> PMID:21911473
- Fdxr (ferredoxin reductase): Fdxr<tm1Xch>/Fdxr<+> PMID:28747430
- Fhit (fragile histidine triad gene): Fhit<tm1Tko>/Fhit<tm1Tko> PMID:15467769
- Foxm1 (forkhead box M1): Foxm1<tm1Rhc>/Foxm1<tm1Rhc> PMID:15082532
- Gnmt (glycine N-methyltransferase): Gnmt<tm1Ymac>/Gnmt<tm1Ymac> PMID:19035462
- Gtf2ird1 (general transcription factor II I repeat domain-containing 1): Gtf2ird1<Tg(Alb1-Myc)166.8Sst>/Gtf2ird1<+> PMID:15885355
- Hic1 (hypermethylated in cancer 1): Hic1<tm1Sbb>/Hic1<+> PMID:12539045
- Htatip2 (HIV-1 Tat interactive protein 2): Htatip2<tm1Hx>/Htatip2<tm1Hx> PMID:14695192; Htatip2<tm1Hx>/Htatip2<+> PMID:14695192
- Iqgap2 (IQ motif containing GTPase activating protein 2): Iqgap2<tm1Vs>/Iqgap2<tm1Vs> PMID:18180285; Iqgap2<tm1Vs>/Iqgap2<tm1Vs> PMID:23951254
- Krt18 (keratin 18): Krt18<tm1Tmm>/Krt18<tm1Tmm> PMID:27689336
- Lgals3 (lectin, galactose binding, soluble 3): Lgals3<tm1Ftl>/Lgals3<tm1Ftl> PMID:18637146
- Lzts1 (leucine zipper, putative tumor suppressor 1): Lzts1<tm1Cro>/Lzts1<+> PMID:17349584; Lzts1<tm1Cro>/Lzts1<tm1Cro> PMID:17349584
- Mad1l1 (MAD1 mitotic arrest deficient 1-like 1): Mad1l1<tm1.1Ktj>/Mad1l1<+> PMID:17210695
- Mc4r (melanocortin 4 receptor): Mc4r<tm1Lowl>/Mc4r<tm1Lowl> PMID:21906580
- Mcm4 (minichromosome maintenance complex component 4): Mcm4<chaos3>/Mcm4<chaos3> PMID:17143284
- Mcm9 (minichromosome maintenance 9 homologous recombination repair factor): Mcm9<Gt(AW0655)Wtsi>/Mcm9<Gt(AW0655)Wtsi> PMID:21987787; Mcm9<Gt(XG743)Byg>/Mcm9<Gt(XG743)Byg> PMID:21987787; Mcm9<Gt(AW0655)Wtsi>/Mcm9<Gt(XG743)Byg> PMID:21987787
- Mir122 (microRNA 122): Mir122<tm1.1Kgh>/Mir122<tm1.1Kgh> PMID:22820288; Mir122<tm1.1Kgh>/Mir122<+> PMID:22820288; Mir122<tm1.1Apts>/Mir122<tm1.1Apts> PMID:22820290
- Mzf1 (myeloid zinc finger 1): Mzf1<tm1Ppp>/Mzf1<tm1Ppp> PMID:11445537
- Ncoa5 (nuclear receptor coactivator 5): Ncoa5<tm1Hxia>/Ncoa5<+> PMID:24332041
- Ndrg2 (N-myc downstream regulated gene 2): Ndrg2<tm1Kmori>/Ndrg2<tm1Kmori> PMID:24569712; Ndrg2<tm1Kmori>/Ndrg2<+> PMID:24569712
- Nr1h4 (nuclear receptor subfamily 1, group H, member 4): Nr1h4<tm1Gonz>/Nr1h4<tm1Gonz> PMID:17183066; Nr1h4<tm1Gonz>/Nr1h4<tm1Gonz> PMID:17283114
- Prdx1 (peroxiredoxin 1): Prdx1<tm1Rave>/Prdx1<tm1Rave> PMID:12891360; Prdx1<tm1Rave>/Prdx1<+> PMID:12891360
- Prkar1a (protein kinase, cAMP dependent regulatory, type I, alpha): Prkar1a<tm1Gsm>/Prkar1a<+> PMID:15371594
- Psmb9 (proteasome (prosome, macropain) subunit, beta type 9 (large multifunctional peptidase 2)): Psmb9<tm1Stl>/Psmb9<tm1Stl> PMID:11782352
- Ranbp2 (RAN binding protein 2): Ranbp2<tm1Jvd>/Ranbp2<tm1.1Jvd> PMID:18394993; Ranbp2<tm1Jvd>/Ranbp2<tm1Jvd> PMID:18394993
- Rassf1 (Ras association (RalGDS/AF-6) domain family member 1): Rassf1<tm1Gpp>/Rassf1<tm1Gpp> PMID:26980762
- Rassf5 (Ras association (RalGDS/AF-6) domain family member 5): Rassf5<tm1Kina>/Rassf5<tm1Kina> PMID:21194982
- Rint1 (RAD50 interactor 1): Rint1<tm1Whl>/Rint1<+> PMID:17470549
- S100a4 (S100 calcium binding protein A4): S100a4<tm1Amba>/S100a4<tm1Amba> PMID:15116098
- Sav1 (salvador family WW domain containing 1): Sav1<tm1.1Gpp>/Sav1<+> PMID:26980762
- Sirt2 (sirtuin 2): Sirt2<tm1.1Cxd>/Sirt2<tm1.1Cxd> PMID:22014574
- Smurf2 (SMAD specific E3 ubiquitin protein ligase 2): Smurf2<Gt(RRA098)Byg>/Smurf2<Gt(RRA098)Byg> PMID:22552287
- Sod1 (superoxide dismutase 1, soluble): Sod1<m1H>/Sod1<m1H> PMID:25468678
- Sptbn1 (spectrin beta, non-erythrocytic 1): Sptbn1<tm1Mish>/Sptbn1<+> PMID:18263735; Sptbn1<tm1Mish>/Sptbn1<+> PMID:20739274
- Stag1 (STAG1 cohesin complex component): Stag1<Gt(P099A04)Wrst>/Stag1<+> PMID:22415365
- Stk11 (serine/threonine kinase 11): Stk11<tm1Tpm>/Stk11<+> PMID:12218179; Stk11<tm1Mmt>/Stk11<+> PMID:11956081
- Tnk1 (tyrosine kinase, non-receptor, 1): Tnk1<tm1Sksuf>/Tnk1<tm1Sksuf> PMID:18974114; Tnk1<tm1Sksuf>/Tnk1<+> PMID:18974114
- Tpx2 (TPX2, microtubule-associated): Tpx2<Gt(D028B03)Wrst>/Tpx2<+> PMID:22266221
- Trim24 (tripartite motif-containing 24): Trim24<tm1.1Los>/Trim24<tm1.1Los> PMID:18026104
- Trim62 (tripartite motif-containing 62): Trim62<tm1Akil>/Trim62<+> PMID:23838884
- Trp53 (transformation related protein 53): Trp53<tm3.1Tyj>/Trp53<+> PMID:15607980
- Txnip (thioredoxin interacting protein): Txnip<Hyplip1>/Txnip<Hyplip1> PMID:16607285; Txnip<Hyplip1>/Txnip<+> PMID:16607285
- Uaca (uveal autoantigen with coiled-coil domains and ankyrin repeats): Uaca<tm1Kiy>/Uaca<tm1Kiy> PMID:19637241
- Urah (urate (5-hydroxyiso-) hydrolase): Urah<plt2>/Urah<plt2> PMID:20823251

Identifier: MP:0003331
Parent terms: is a increased carcinoma incidence; is a increased liver tumor incidence
